Organism: Canis lupus familiaris
Source: Gene Ontology annotations
Aspect: biological process
Evidence codes: IEA electronic annotation; ISS sequence or structural similarity

Genes annotated directly (1):
- MYOC (myocilin): involved in, ISS; IEA

Genes annotated directly: involved in, IEA (4):
- RAF1 (Raf-1 proto-oncogene, serine/threonine kinase)
- ERBB3 (erb-b2 receptor tyrosine kinase 3)
- MAPK1 (mitogen-activated protein kinase 1)
- MAP2K1 (mitogen-activated protein kinase kinase 1)

GO term: ERBB2-ERBB3 signaling pathway
The series of molecular signals initiated by binding of a ligand to a ERBB3 receptor on the surface of a cell, followed by transmission of the signal by a heterodimeric complex of ERBB2 and ERBB3. ERBB2, which does not bind any known ligand, is activated through formation of a heterodimer with another ligand-activated ERBB family member such as ERBB3. ERBB3 also has impaired kinase activity and relies on ERBB2 for activation and signal transmission.
Identifier: GO:0038133
Synonyms: ERBB2-ERBB3 signalling pathway; HER2-HER3 signaling pathway
Parent terms: is a ERBB2 signaling pathway; is a ERBB3 signaling pathway
